Transcription factor: ZBTB14 (zinc finger and BTB domain containing 14)
Species: Homo sapiens
Database: ChEA3, ARCHS4 co-expression library
Content: the 300 genes whose expression follows the factor's most closely across public RNA-seq samples

Co-expressed genes (300):
GRAP2, MAX, WIPF1, RGS18, CXCR2P1, MBNL1, TUBB1, SH3BGRL2, KIF2A, DAPP1, DDX11L2, LY6G6F, DDX11L9, TREML1, GP1BA, MMD, AQP10, CAVIN2, PCGF5, SCGB1C2, PRKAR2B, LIMS1, SCGB1C1, MAP3K7CL, RUFY1,
PPBPP2, CABP5, LDLRAP1, RGS10, RAB37, PTCRA, DDX11L10, IKZF1, GP9, CLEC1B, PTP4A2P2, NAT8B, CFAP161, ALOX12, PPBP, MFAP3L, ETS1, PTPN18, TSPAN33, RSU1, NT5C3A, ZNF185, ACRBP, NCOA4, BEND2,
SELP, H2AC6, HACD4, PTGS1, GSTA6P, CMTM5, GP6, RASA3, SNAP23, ENKUR, NCK2, LGALS12, SLFN14, PF4V1, CPNE5, RASGRP2, RRM2P3, DDX11L1, ITGB3, MLH3, TUBA8, NT5M, FLI1, E2F6P4, MARCHF2,
PIP4P2, ELOVL7, CD226, GPR55, TMEM140, KIF28P, PF4, MINDY1, CCND3, F13A1, DDX11L16, SEMA4D, TOP3B, MTPN, FYB1, RNF11, FERMT3, SMIM5, TRIM58, DCK, ITGA2B, XK, BMP6, FRMD3, LY6G6D,
LEF1, WHAMMP2, SNN, ZBTB34, RPL23AP7, CCDC88C, GVINP1, PDE7A, SPX, GIMAP4, MIR1199, TC2N, CD247, CETP, RBL2, GGTA1P, NCBP2L, GIMAP6, PTBP3, BANK1, RAB27B, ARHGAP30, TRIM40, CCDC175, CMPK1,
ANO6, LCP1, EFHC2, BPIFB3, ARHGAP45, GFI1B, GLYATL1P1, GP5, TPT1, YPEL2, RGS6, TCF7, SLA2, GP1BB, FCMR, PRUNE1, RPS24P14, SKAP2, SH3BGRL, PIK3CD, LGALSL, FAXDC2, STAT5B, EMB, PTPRC,
ESAM, LRRC8D, THEM5, FBXL3, RAP1A, ZNF367, BTK, LAT, PIK3CG, GIMAP8, PCMTD1, CD28, CNST, PPP1R16B, CTDSPL, DOCK2, TMC8, ADD3, PLEKHA2, CCDC69, PCNP, TNFSF4, SCFD2, BTN3A1, BIN2,
CDC42SE2, PLA2G12A, LY6G6E, CDKN2D, GMPR, JADE2, TLR5, CD37, PLEKHO1, PRKCQ, OR2W3, EIF4E3, TMEM40, MOB1A, P2RX1, IL16, RYBP, DOCK8, MFSD2B, DICER1, GASK1A, GIMAP1-GIMAP5, PGRMC1, CD53, AKNA,
PLCL2, ARHGAP6, ATP2A3, SEPTIN6, TRAF3IP3, LNPEP, FAM78A, SELL, DIMT1, SPDYC, NUP50, PBXIP1, GUCY1B1, PTP4A2, FGD3, KDM7A, MFNG, RPA1, GNG11, LPAR5, OST4, MPP7, ITGAL, THEMIS2, METTL21EP,
SUSD1, TIMM17BP1, CYTH1, MSN, RIPOR2, TXNIP, CARD11, VCL, RABGAP1L, KLF13, ZAP70, STK4, GPSM3, PLEKHA8P1, MTMR12, H3C10, SLC35D3, CGGBP1, WDR44, CORO1A, RASSF3, CARD8, RCSD1, SLC24A3, PTPRJ,
CDKN1B, AGBL5, RBM38, SP1, DOCK11, LIMD2, NIN, KCTD20, WDR82, IL7R, MAP3K1, MAP4K2, LSMEM1, DYTN, ATM, SAXO6, MEPCE, GRK6, STK26, RESF1, BTN3A3, TBC1D10C, TMEM91, DUSP22, BCL11B,
SASH3, RASAL3, HLA-E, EGF, ARHGEF1, CD3E, TRAPPC3L, GNA13, DCLRE1A, CSK, VSIG2, PEAR1, LIG4, PCED1B, PLAAT1, ZNRF2, R3HDM4, MCUR1, RASGRP1, TRBV7-5, P2RY8, LSM14A, UBL4A, JAK3, CDC14B
